# syndromic microphthalmia 1

Organism: Drosophila melanogaster
Source: Alliance of Genome Resources disease annotations
Evidence codes: IEA electronic annotation

A syndromic microphthalmia characterized by unilateral or bilateral microphthalmia or anophthalmia and defects in the skeletal and genitourinary system that has material basis in mutation in the NAA10 gene on chromosome Xq28.

Associated genes (2):
- CG14073 (uncharacterized protein): implicated via orthology, IEA based on BCOR (Hsa)
- vnc (variable nurse cells): implicated via orthology, IEA based on NAA10 (Hsa)

Identifier: DOID:0111799
Synonyms: ANOP1; anophthalmia - microphthalmia; Lenz dysmorphogenic syndrome; Lenz dysplasia; Lenz microphthalmia; Lenz microphthalmia syndrome
Parent terms: is a syndromic microphthalmia; is a Anophthalmia; is a X-Linked Intellectual Developmental Disorders
